phosphatidylinositol-4-phosphate phosphatase activity
Drosophila melanogaster, Gene Ontology annotations

Catalysis of the reaction: a 1,2-diacyl-sn-glycero-3-phospho-(1D-myo-inositol 4-phosphate) + H2O = a 1,2-diacyl-sn-glycero-3-phospho-(1D-myo-inositol) + phosphate.

Identifier: GO:0043812
Synonyms: phosphatidylinositol 4-phosphate phosphatase activity
Parent terms: is a phosphatidylinositol phosphate 4-phosphatase activity; is a phosphatidylinositol monophosphate phosphatase activity
Aspect: molecular function
Evidence codes: IBA biological aspect of ancestor; IEA electronic annotation; IMP mutant phenotype; ISS sequence or structural similarity

Genes annotated directly (3):
- Sac1 (Sac1 phosphatase): enables, IMP PMID:20643350; ISS; IBA; IEA
- sp3 (spermathreecae): enables, IBA; IEA
- Synj (Synaptojanin): enables, ISS
